Gene set: dCDP
Species: Homo sapiens
Database: Harmonizome dataset MW Enzyme Metabolite Associations
Description: A 2'-deoxycytidine phosphate that is the 2'- deoxy derivative of cytidine 5'-diphosphate (CDP). (Chemical Entities of Biological Interest Ontology, CHEBI_28846)
Link: https://www.kegg.jp/entry/C00705
Set type: metabolite
Association: protein-metabolite associations from low-throughput or high-throughput metabolomics studies
Measurement: association by data aggregation

Genes (10):
- RRM1 (ribonucleotide reductase catalytic subunit M1)
- NME4 (NME/NM23 nucleoside diphosphate kinase 4)
- NME2 (NME/NM23 nucleoside diphosphate kinase 2)
- NME1-NME2 (NME1-NME2 readthrough)
- RRM2B (ribonucleotide reductase regulatory TP53 inducible subunit M2B)
- CMPK2 (cytidine/uridine monophosphate kinase 2)
- NME1 (NME/NM23 nucleoside diphosphate kinase 1)
- NME6 (NME/NM23 nucleoside diphosphate kinase 6)
- CMPK1 (cytidine/uridine monophosphate kinase 1)
- RRM2 (ribonucleotide reductase regulatory subunit M2)
